Organism: Mus musculus
Source: miEAA, GO Annotations indirect mature

microRNAs (9):
mmu-miR-124-3p mmu-miR-362-5p mmu-miR-3074-5p mmu-miR-34b-5p mmu-miR-1950 mmu-miR-181a-5p mmu-miR-301b-3p mmu-miR-7b-5p mmu-miR-337-3p

microRNA set: transmembrane transporter complex (GO:1902495)
